Organism: Homo sapiens
Source: Enrichr library ChEA 2022
Set type: target genes near binding peaks of a transcription factor in ChIP experiments
Resource: https://maayanlab.cloud/chea3/

Genes (1650):
AACS, AAGAB, AAMP, AASDH, AASDHPPT, ABAT, ABCA13, ABCF1, ABHD12B, ABHD2, ABHD4, ABHD8, ABL1, ABR, ACACA, ACBD5, ACMSD, ACOX2, ACOXL, ACSS1, ACSS2, ACSS3, ADAM30, ADAM8, ADAM9,
ADAMTS12, ADAMTS3, ADARB2, ADCYAP1R1, ADH7, ADI1, ADRA1A, ADRB1, AFAP1, AFF1, AFMID, AFTPH, AGAP1, AGAP3, AGPAT4, AGPS, AGR2, AGTPBP1, AGTRAP, AHNAK, AHNAK2, AKAP1, AKAP5, AKAP8L, AKNA,
AKR1D1, AKT2, ALB, ALCAM, ALDH5A1, ALOXE3, ALPK3, AMBN, AMBP, AMTN, ANGPT2, ANGPTL3, ANK3, ANKH, ANKRD1, ANKRD10, ANKRD12, ANKRD13B, ANKRD16, ANKRD29, ANKRD37, ANKRD7, ANO2, ANP32A, ANP32E,
ANTXR2, ANXA9, AP1B1, AP2A1, APEH, APH1B, APOB, APOBEC4, APOD, AQP12B, AR, ARAF, ARAP2, ARCN1, ARG1, ARGLU1, ARHGAP23, ARHGAP28, ARHGEF12, ARHGEF37, ARHGEF4, ARID1B, ARID5A, ARID5B, ARIH1,
ARRB1, ARRDC4, ARSB, ART3, ART4, ASAH1, ASB13, ASB16, ASF1B, ASPG, ASPH, ASPN, ATAD2, ATAD5, ATF2, ATG2A, ATP11C, ATP13A3, ATP6V0B, ATP6V0E1, ATP6V1G1, ATP8A1, ATP8A2, ATP9A, AUP1,
B3GALNT1, B3GNT3, B3GNT6, B4GALT1, B4GALT5, BACE1, BACE2, BAG1, BAIAP3, BAK1, BATF, BATF3, BAZ1B, BBS10, BCAM, BCAP31, BCAS1, BCAS3, BCHE, BCL2, BCL2L1, BCL2L11, BCL2L13, BCL2L14, BCL7A,
BCL9, BCLAF1, BCOR, BEND2, BEST3, BET1, BIK, BIRC2, BMP7, BPNT1, BRD2, BRD3, BRD8, BRMS1, BRPF3, BTC, BTF3, BTG1, BTG4, BTN1A1, BTRC, BZW1, C1QTNF9, CA8, CACNA2D3,
CADM1, CADPS, CALD1, CAMK2B, CAMLG, CAMSAP1, CANX, CAPN11, CAPSL, CARD6, CARS2, CASD1, CASP3, CBFA2T2, CBLL1, CBR4, CBX8, CCDC13, CCDC6, CCDC60, CCDC68, CCDC82, CCDC85C, CCDC86, CCDC9,
CCDC97, CCL14, CCL15, CCL2, CCNA2, CCNDBP1, CCNE2, CCNI, CCR5, CCRL2, CD177, CD302, CD46, CD47, CD55, CD9, CDAN1, CDC14A, CDC23, CDC25C, CDC37L1, CDC42EP2, CDC42SE1, CDC5L, CDCA2,
CDCA7L, CDH22, CDHR1, CDHR2, CDK12, CDK13, CDK14, CDK17, CDK2, CDK2AP2, CDK3, CDKAL1, CDKL4, CDKN2B, CDS1, CEACAM3, CEBPB, CEBPD, CELF6, CEP68, CEP72, CES2, CFLAR, CGNL1, CHAC2,
CHAF1A, CHD1, CHD6, CHGA, CHI3L1, CHIC1, CHIC2, CHMP4C, CHN1, CHN2, CHPF2, CHRNA2, CHRNA5, CISD2, CITED2, CKB, CKS1B, CLCN3, CLDN17, CLDN25, CLDN4, CLDN8, CLIC6, CMBL, CMPK1,
CMTM4, CMTM6, CMTM7, CMTM8, CNBP, CNGA3, CNN3, CNNM1, CNOT6L, CNOT8, CNPY1, COBL, COBLL1, COG3, COL2A1, COLEC12, COMMD3, COMMD7, COPS5, COX17, CPA6, CPD, CPEB2, CPEB3, CPNE3,
CPOX, CRABP1, CREB3L1, CREB3L4, CRISP3, CSDE1, CTDSP2, CTDSPL, CTNNAL1, CTSF, CTSK, CTXN3, CXCL11, CXCL3, CXCL5, CXCR6, CXXC5, CYB5D2, CYB5R5, CYP26A1, CYP2R1, CYP2U1, CYP3A43, CYP4F12, CYP7A1,
DAOA, DAP3, DAPK3, DBT, DCAF13, DCAF16, DCDC2, DDR1, DDX31, DDX5, DDX6, DECR1, DEFB126, DENND1A, DENND4A, DENND5B, DENR, DEPDC1B, DGAT2L6, DHCR24, DHRS3, DHRS7B, DHX29, DHX40, DHX8,
DIP2C, DIXDC1, DKC1, DLAT, DLG2, DLGAP4, DLX1, DMXL2, DNAH11, DNAH12, DNAH5, DNAH8, DNAJA2, DNAJC19, DNAJC21, DNAJC4, DNASE2B, DNMBP, DPAGT1, DPY19L3, DRC8, DRD3, DSCAM, DUSP11, DUSP14,
DUSP16, DUSP6, DUT, DYM, DYRK2, E2F1, EBPL, ECH1, EDEM1, EFNA1, EFNA4, EFNA5, EFNB1, EGLN1, EGLN3, EHD1, EHF, EID1, EIF1, EIF2AK1, EIF2B5, EIF2S2, EIF3E, EIF3I, EIF4E3,
EIF4H, ELAC1, ELK3, ELK4, ELL, ELOF1, ELSPBP1, EMX1, ENDOD1, ENO1, ENOX2, ENPEP, ENPP2, EPB41L1, EPB41L4B, EPC2, EPHB3, EPN1, EPS8, EPS8L2, ERAP1, ERC1, ERCC6, ERLIN1, ESRP1,
ESRP2, ESYT1, ETAA1, ETV1, ETV6, EVC2, EVI5L, EXO1, EXOSC2, EXOSC4, EYA1, EYA2, EYA3, F2RL1, FAAH, FABP5, FAM107A, FAM110B, FAM131C, FAM13A, FAM13B, FAM161A, FAM174B, FAM43A, FAM53B,
FAM81B, FAM89B, FANCB, FANCE, FAR2, FARP2, FBN1, FBRSL1, FBXL18, FBXL3, FBXL7, FBXO16, FBXO46, FBXW11, FCGBP, FCHO2, FCHSD2, FDX1, FEM1C, FEZF1, FFAR2, FGG, FGL2, FHL2, FIS1,
FKBP1B, FLNB, FLRT1, FLRT2, FLT4, FMN1, FNBP1L, FOS, FOSL2, FOXA2, FOXB1, FOXD3, FOXG1, FOXJ3, FOXN4, FOXO3, FOXP1, FRAT1, FRAT2, FREM1, FRK, FRMD4A, FRYL, FSHB, FSIP1,
FTL, FUNDC1, FURIN, FUZ, FXYD5, FXYD6, G3BP1, G3BP2, GABRB3, GAK, GALNT12, GALNT3, GALNT5, GALNT7, GANC, GBP3, GCC1, GCC2, GCNT1, GFRA3, GGNBP2, GHR, GJA3, GLB1L3, GLG1,
GLI3, GLRX2, GLT6D1, GLT8D2, GLUD1, GLYCTK, GMPR2, GNA14, GNAI1, GNB1, GNG10, GNPTAB, GNRH2, GNS, GOLGA4, GP2, GP9, GPCPD1, GPR156, GPR37, GPR85, GPRC5B, GPRC5C, GPRIN2, GPX5,
GRAMD1C, GRB7, GREB1, GREM1, GRHL1, GRHL2, GRHL3, GRIA1, GRM4, GSDMA, GSG1, GSTP1, GSX1, GTF2A1, GTPBP1, GUCA2A, GUCY1A2, GUF1, GZMK, HABP2, HACL1, HAPLN1, HAPLN2, HAVCR1, HBP1,
HDAC1, HDAC7, HDGFL1, HEATR5B, HEBP2, HELQ, HEPACAM2, HERC1, HERPUD1, HES1, HEXIM1, HEXIM2, HGD, HIBADH, HIBCH, HIF1A, HINT3, HIPK3, HIVEP2, HK1, HM13, HMCN1, HMG20A, HMGCS2, HNF1B,
HNRNPA1, HNRNPF, HNRNPUL1, HOOK1, HOXA13, HOXC4, HOXD12, HPGD, HPN, HS3ST4, HS6ST1, HSPA13, HSPA1B, HSPA4, HSPD1, HSPG2, HTR3B, HUNK, HYAL3, IARS2, ICOS, ID4, IDH2, IFI27, IFI6,
IFRD1, IFT20, IFT57, IFT74, IGF1R, IGFBP3, IGFBP7, IGFL2, IGFL4, IGHMBP2, IKBKB, IKBKE, IKZF3, IL10RB, IL12A, IL33, IL6ST, IMP3, INF2, ING1, ING2, ING3, ING4, INHBA, INHBB,
INSIG2, INTS1, INTS6, INTS9, IP6K1, IP6K3, IQGAP1, IQSEC1, IRS1, IRS2, IRX5, ISX, ITGB5, ITPKC, ITPR1, ITPR3, ITPRIP, ITPRIPL2, JAG1, JAM3, JPH1, JUNB, KAT5, KBTBD11, KBTBD2,
KBTBD3, KCND3, KCNH2, KCNH6, KCNIP4, KCNJ11, KCNJ3, KCNK15, KCNMB2, KCNQ3, KCNS3, KCTD3, KDM3A, KDM5B, KDM6A, KIAA0319L, KIAA0408, KIAA1958, KIF11, KIF20A, KIF24, KIF26B, KIF5C, KLC2, KLF15,
KLF4, KLF6, KLF7, KLHL18, KLHL23, KLHL3, KLHL5, KLK13, KLKB1, KLRK1, KRAS, KRT18, KRT2, KRT3, KRT86, KRTAP10-2, KRTAP10-5, KRTAP19-1, KRTAP23-1, KRTAP3-1, KSR1, LAMA4, LAMC1, LAPTM4B, LARP1B,
LARP4, LBH, LCE1F, LDLRAD1, LEKR1, LEMD2, LENG8, LEO1, LETM2, LGALS3, LGALS8, LHFPL3, LHX2, LIG4, LIMCH1, LIN52, LIN54, LINGO1, LIPT1, LMO3, LMX1B, LNX1, LNX2, LOC728743, LPAR1,
LPP, LRAT, LRCH1, LRCH4, LRIG1, LRP1, LRP10, LRP12, LRP3, LRRC2, LRRC25, LRRC3, LRRC30, LRRC31, LRRC55, LRRC69, LRRFIP2, LRSAM1, LSG1, LSM3, LSR, LSS, LTBP2, LUC7L2, LYNX1,
LYPD6, LZTFL1, MAB21L2, MACROD1, MAFK, MAG, MAGED2, MAGI3, MAGOHB, MAML3, MAN1B1, MAN2A2, MAN2B2, MANBA, MAP2, MAP2K1, MAP3K13, MAP3K4, MAP9, MAPK1, MAPK6, MAPKAPK2, MARCKS, MAT1A, MATN2,
MAX, MB, MBNL1, MBNL2, MBNL3, MBOAT1, MBOAT2, MC3R, MCAT, MCM7, MCRS1, MDM2, ME3, MED13L, MED17, MED26, MED30, MELK, MEPE, MFGE8, MGAT1, MGAT5, MGP, MINK1, MKLN1,
MKNK2, MLLT10, MMAB, MMP10, MMP25, MNX1, MOGAT2, MPZL3, MRI1, MRPL35, MRPL36, MRPL49, MRPS23, MRPS35, MRPS9, MRS2, MS4A7, MSH2, MSH5, MTHFS, MTMR14, MTNR1A, MYC, MYH10, MYL9,
MYPN, MYSM1, MYT1, NAA30, NAALADL2, NAB2, NADSYN1, NAF1, NAIF1, NAPEPLD, NARS2, NBN, NBR1, NCOA5, NCOR1, NDFIP1, NDP, NDRG1, NDST4, NDUFA6, NDUFAF2, NEBL, NEDD1, NEDD4L, NEDD9,
NEO1, NFE2L1, NFE2L2, NFIB, NFKB1, NINJ1, NIPAL2, NIPAL3, NIPSNAP3B, NKAP, NKD2, NKIRAS1, NKX2-8, NMI, NNAT, NOC3L, NOD1, NOM1, NOS2, NPR1, NR2F1, NR2F2, NR4A2, NR5A2, NRARP,
NRM, NRSN2, NT5DC3, NUDT17, NUDT3, NUDT7, NUDT9, NUP210L, NUPR1, NXPH2, NXPH4, ODAM, OGT, OLFML2B, OLIG1, ONECUT2, OPTC, OR1L1, OR2H1, OR2J3, OR4K5, OR4S1, OR51E1, OR52M1, OR5M1,
OR5M11, ORAI3, OSR2, OSTC, OTOR, OTUD1, OTUD6A, OTUD7B, OVOL2, PABPC4L, PAH, PAIP2, PAK1, PAK6, PALLD, PALMD, PAPPA, PARM1, PARP16, PBLD, PBX1, PBX3, PCDHB8, PCDHGA6, PCLO,
PCMTD1, PCNP, PDCD2L, PDE1B, PDE9A, PDGFB, PDIA5, PDK4, PDZRN3, PER2, PEX10, PEX13, PEX2, PEX5, PFDN6, PFKFB4, PFKL, PGAM2, PGM2L1, PHACTR4, PHAX, PHC1, PHC2, PHC3, PHF19,
PHF8, PHTF2, PHYHIPL, PIAS1, PIAS3, PIF1, PIGC, PIGP, PIGS, PIH1D1, PIK3AP1, PIK3CA, PIKFYVE, PIM1, PKDCC, PKMYT1, PKP1, PKP2, PKP4, PLA2G12B, PLA2G1B, PLA2G2A, PLA2G2C, PLA2G2F, PLA2G6,
PLAC8, PLAGL2, PLCB1, PLCB4, PLEC, PLEKHA5, PLEKHB2, PLEKHF2, PLEKHH2, PLIN1, PLK3, PLOD2, PLXNB3, PM20D2, PMCH, PMVK, PNLIPRP1, PNLIPRP3, PNPLA7, PNRC2, POLQ, POLR1D, POMP, PON1, POSTN,
POU3F2, PPARGC1A, PPIH, PPIL1, PPM1A, PPM1H, PPM1K, PPOX, PPP1CB, PPP1R15A, PPP1R2, PPP2R3A, PPP2R5E, PPP3R1, PPP4R4, PRCD, PRDM1, PRDX6, PREX1, PRH2, PRICKLE1, PRIM1, PRKAA1, PRKAB1, PRKAG3,
PRKCE, PRKD1, PRLHR, PROCA1, PROX1, PRPS1, PRR15L, PRR18, PRR3, PRRT3, PRSS41, PSCA, PSIP1, PSKH2, PSMD12, PTBP2, PTDSS1, PTGER2, PTGER4, PTGFR, PTGR1, PTHLH, PTMS, PTP4A3, PTPN21,
PTPRE, PTPRH, PTPRR, PTTG1IP, PXMP2, PYGB, QPCT, QRICH1, QSER1, QSOX1, QTGAL, R3HDM2, RAB20, RAB36, RAB3C, RAB40B, RAB4A, RAB7A, RABEP2, RABGAP1, RACGAP1, RAD18, RAD23B, RAD51C, RALBP1,
RAMP1, RANBP2, RANBP3L, RAP1B, RAPGEF1, RAPGEF4, RAPGEF5, RARB, RASAL3, RASEF, RASGEF1A, RASGEF1B, RASGRP3, RASIP1, RASSF3, RASSF6, RASSF7, RB1CC1, RBBP5, RBM12B, RBM14, RBM17, RBM33, RBP4, RCAN3,
RCCD1, RCL1, RCOR3, RDH11, RDX, REEP4, REG1A, REG3A, RELA, REPS1, RERG, REXO2, RFESD, RFK, RFX3, RFXAP, RGL2, RGMB, RGS4, RGS6, RHCE, RHCG, RHOBTB3, RHOD, RICTOR,
RIF1, RIMS2, RIN2, RIPK2, RIPK4, RNASE4, RNASEH2C, RND1, RND3, RNF10, RNF113B, RNF121, RNF125, RNF130, RNF138, RNF145, RNF212, RNF213, RNF214, RNF24, RNF32, RNF38, RNF43, RNF44, ROR1,
RP1L1, RPE65, RPH3AL, RPL22, RPL22L1, RPL37A, RPL7, RPN2, RPS13, RPS27L, RPS6, RPS6KA5, RPS6KA6, RPS9, RPTOR, RRBP1, RRS1, RSBN1, RSBN1L, RSPH1, RSRC2, RTN3, RTN4, RTN4IP1, RUFY1,
RUNDC3B, RXRB, S100A11, S100A13, S100A7, S100P, SALL4, SAMD5, SASH1, SBDS, SBF2, SCAMP5, SCAP, SCARB1, SCCPDH, SCGB2A1, SCML1, SCML4, SCYL3, SEC14L1, SEC14L5, SEL1L, SELENBP1, SEMA3C, SEMA3E,
SEMA6D, SEMG2, SENP1, SERGEF, SERINC3, SERPINB11, SERPINE1, SERPINE2, SETD5, SFTPA2, SGCB, SGK3, SGPL1, SGPP1, SH3GL3, SH3KBP1, SH3RF1, SH3TC1, SHB, SHH, SHMT2, SHPRH, SHROOM2, SI, SIAH1,
SIK1, SIN3A, SIPA1, SIRAL1, SIRT4, SIX5, SLAIN2, SLC13A2, SLC14A2, SLC17A2, SLC17A5, SLC18A1, SLC22A10, SLC22A25, SLC25A13, SLC25A19, SLC25A30, SLC26A5, SLC26A7, SLC28A2, SLC29A3, SLC2A12, SLC2A3, SLC2A5, SLC2A7,
SLC35B4, SLC35D1, SLC35F2, SLC35H1, SLC36A2, SLC36A3, SLC37A1, SLC37A3, SLC38A2, SLC39A10, SLC44A1, SLC45A4, SLC4A1, SLC4A4, SLC4A8, SLC6A18, SLC7A11, SLC7A2, SLC9A2, SLCO1A2, SLCO3A1, SLCO5A1, SMAD1, SMAD2, SMAD4,
SMAD7, SMARCA1, SMARCC2, SMC3, SMCHD1, SMPDL3A, SNAI2, SNAPC4, SNTB1, SNX15, SNX3, SORBS2, SORBS3, SORCS2, SOS1, SOS2, SP110, SPAG1, SPARCL1, SPATA2, SPATS2, SPC24, SPDEF, SPIC, SPIN4,
SPINT1, SPNS3, SPO11, SPOP, SPP2, SPPL2A, SPRR2G, SPRY1, SPRY2, SPTBN1, SPTBN2, SQSTM1, SRC, SRI, SRP54, SRPK1, SSBP3, SSH2, SSPN, SSTR2, ST3GAL6, ST6GAL1, ST6GALNAC1, ST6GALNAC6, ST8SIA1,
STARD10, STAT6, STC1, STC2, STEAP2, STEAP4, STK32A, STK35, STON2, STRN, STT3B, STX19, STX2, STX5, STXBP1, STXBP5, STXBP6, STYXL1, SUDS3, SULT1E1, SUMF1, SUN3, SUPT4H1, SYDE2, SYNJ2,
SYNPR, SYT4, SYVN1, TAAR1, TAC4, TAF10, TAF4B, TAF8, TANK, TAOK1, TAOK3, TAPT1, TBC1D14, TBC1D17, TBC1D2B, TBCB, TBL1X, TBX18, TBX3, TBXAS1, TCEA1, TCP11L2, TDP1, TDRD1, TEAD4,
TEX261, TEX264, TFAP2E, TFCP2L1, TFF1, TFF3, TGFBR3, THAP10, THAP8, THBD, THBS1, THRB, THRSP, THSD1, THSD7A, TIA1, TIGD2, TIMM13, TIMM9, TINAGL1, TKTL2, TLCD1, TLE1, TLE4, TM2D3,
TM4SF1, TM4SF20, TM7SF2, TMBIM1, TMC1, TMCC3, TMED3, TMEM11, TMEM123, TMEM135, TMEM140, TMEM165, TMEM167B, TMEM185B, TMEM192, TMEM205, TMEM212, TMEM220, TMEM229A, TMEM232, TMEM45B, TMEM50B, TMEM63C, TMEM87A, TMEM98,
TMIGD1, TMPRSS11B, TMPRSS11F, TMPRSS3, TMTC2, TNFRSF13B, TNFSF13, TNFSF15, TNIP1, TNNT2, TOB2, TOMM20, TOP1, TP53INP1, TP53INP2, TPCN1, TPD52, TPD52L1, TPP2, TPRG1L, TRAF4, TRAPPC4, TREM1, TRERF1, TRIB1,
TRIB2, TRIM14, TRIM34, TRIM46, TRIM52, TRIM59, TRMT61A, TRNAU1AP, TRPA1, TRPM1, TRPM6, TSC22D4, TSLIG3C, TSNARE1, TSPAN12, TSPAN3, TSPAN33, TSPAN8, TTC23, TTC32, TTC33, TTC7B, TTLL12, TTYH3, TUBA1B,
TXK, TXNDC2, TXNDC8, TXNIP, TXNRD1, TYW2, UAP1, UBE2G1, UBE3C, UBL7, UBQLN1, UBR2, UBXN10, UCK2, UCN3, UGCG, UGT2A1, UGT2B10, UGT2B11, UGT2B15, UGT2B28, UGT2B4, UGT2B7, ULK1, UNC5A,
UNC93B1, UPF1, USO1, USP22, USP25, USP3, USP32, USP36, USP49, USP54, USPL1, UTP14C, UTP20, UTP3, UTY, VASN, VAT1L, VEGFB, VEGFC, VIT, VPS26B, VPS37C, VPS37D, VPS45, VPS4B,
VPS52, VPS53, VPS54, VWA2, VWA3B, WASF2, WASF3, WASL, WDHD1, WDR13, WDR25, WDR26, WDR37, WDR48, WDR74, WDR81, WDR93, WEE1, WFDC2, WFDC5, WNK1, WSB1, WSB2, WWP1, XDH,
XIRP1, XKR9, XRCC2, XRN1, YEATS4, YIPF4, YTHDC1, YTHDF1, ZBED4, ZBTB10, ZBTB2, ZBTB32, ZBTB34, ZBTB37, ZBTB40, ZBTB5, ZC3H6, ZC3HAV1, ZCRB1, ZDHHC1, ZDHHC17, ZDHHC8, ZFHX3, ZFP62, ZFP64,
ZFP82, ZFP90, ZFX, ZHX3, ZKSCAN1, ZMIZ1, ZMYND10, ZMYND19, ZMYND8, ZNF17, ZNF182, ZNF184, ZNF233, ZNF24, ZNF250, ZNF251, ZNF274, ZNF282, ZNF3, ZNF30, ZNF318, ZNF331, ZNF33B, ZNF395, ZNF439,
ZNF483, ZNF511, ZNF529, ZNF540, ZNF550, ZNF575, ZNF585B, ZNF608, ZNF614, ZNF615, ZNF616, ZNF621, ZNF652, ZNF665, ZNF700, ZNF704, ZNF792, ZNF860, ZNF883, ZNF92, ZNHIT2, ZNRF3, ZSCAN22, ZSWIM6, ZW10

Gene list: FOXA1 25552417 ChIP-Seq VCAP Human
Study: PMID:25552417
